monoatomic anion transport
Mus musculus, Gene Ontology annotations

The directed movement of a monoatomic anion, into, out of or within a cell, or between cells, by means of some agent such as a transporter or pore. Monatomic anions (also called simple anions) are negatively charged ions consisting of exactly one atom.

Identifier: GO:0006820
Parent terms: is a monoatomic ion transport
Child terms with annotated genes: chloride transport (134); iodide transport (10); monoatomic anion transmembrane transport (150)
Aspect: biological process
Evidence codes: IDA direct assay; IEA electronic annotation; IMP mutant phenotype; ISO sequence orthology; ISS sequence or structural similarity; TAS traceable author statement

Genes annotated directly (12):
- Fxyd1 (FXYD domain-containing ion transport regulator 1): involved in, ISO
- Lrrc8a (leucine rich repeat containing 8A VRAC subunit A): involved in, ISS; IEA; ISO
- Slco1a4 (solute carrier organic anion transporter family, member 1a4): acts upstream of or within, IDA PMID:12101011
- Glra1 (glycine receptor, alpha 1 subunit): involved in, ISO
- Vdac2 (voltage-dependent anion channel 2): involved in, ISS; ISO
- Slc22a6 (solute carrier family 22 (organic anion transporter), member 6): acts upstream of or within, IDA PMID:10751225
- Vdac1 (voltage-dependent anion channel 1): involved in, IEA; ISO
- Slc4a9 (solute carrier family 4, sodium bicarbonate cotransporter, member 9): involved in, IEA; ISO
- Slc67a1 (solute carrier family 67 member 1): acts upstream of or within, TAS PMID:10751225
- Slc26a7 (solute carrier family 26, member 7): acts upstream of or within, IMP PMID:15591059
- Kcnn4 (potassium intermediate/small conductance calcium-activated channel, subfamily N, member 4): involved in, ISO
- Slc26a9 (solute carrier family 26, member 9): involved in, IDA PMID:31339488; ISO

Genes annotated directly: involved in, IEA (9):
Slc4a1, Slc4a2, Slc4a5, Slc4a11, Slc4a10, Slc4a3, Slc4a4, Slc4a7, Slc4a8

Further genes annotated to more specific terms (147):
Abcc3, Ano1, Ano10, Ano2, Ano4, Ano5, Ano6, Ano7, Ano8, Ano9, Apol10a, Apol10b, Apol11a, Apol11b, Apol7a, Apol7b, Apol7c, Apol7e, Apol8, Apol9a, Apol9b, Aqp6, Best1, Best2, Best3,
Bsnd, Casr, Cftr, Chgb, Chrm5, Clca1, Clca2, Clca3a1, Clca3a2, Clca3b, Clca4a, Clca4b, Clcc1, Clcn1, Clcn2, Clcn3, Clcn4, Clcn5, Clcn6, Clcn7, Clcnka, Clcnkb, Clic1, Clic3, Clic4,
Clic5, Clic6, Clns1a, Gabra1, Gabra2, Gabra3, Gabra4, Gabra5, Gabra6, Gabrb1, Gabrb2, Gabrb3, Gabrd, Gabre, Gabrg1, Gabrg2, Gabrg3, Gabrp, Gabrq, Gabrr1, Gabrr2, Gabrr3, Glra2, Glra3, Glra4,
Glrb, Gphr, Kcne2, Kcnk1, Kcnk2, Kcnq1, Lrrc8b, Lrrc8c, Lrrc8d, Lrrc8e, Mcoln1, Mcoln3, Mfsd8, Nmur1, Nmur2, Oca2, Ostm1, P2rx5, P2ry4, P2ry6, Pacc1, Panx1, Pcyox1, Slc12a1, Slc12a2,
Slc12a3, Slc12a4, Slc12a5, Slc12a6, Slc12a7, Slc12a8, Slc12a9, Slc13a1, Slc17a3, Slc17a6, Slc17a7, Slc17a8, Slc19a1, Slc1a1, Slc1a2, Slc1a3, Slc1a4, Slc1a6, Slc1a7, Slc25a14, Slc25a27, Slc26a1, Slc26a10, Slc26a11, Slc26a2,
Slc26a3, Slc26a4, Slc26a5, Slc26a6, Slc26a8, Slc39a14, Slc5a5, Slc5a6, Slc5a8, Slc6a1, Slc6a14, Slc6a2, Tg, Tmc4, Tmem87a, Tspo, Ttyh1, Ttyh2, Ttyh3, Ucp2, Vdac3, Wnk4
